Organism: Saccharomyces cerevisiae S288C
Source: Alliance of Genome Resources disease annotations
Evidence codes: IEA electronic annotation; IMP mutant phenotype; ISS sequence or structural similarity

Associated genes (6):
- CDC55 (protein phosphatase 2A regulatory subunit CDC55): implicated via orthology, IEA based on PPP2R2B (Hsa)
- CTR86 (Ctr86p): implicated via orthology, IEA based on ATXN10 (Hsa)
- CYM1 (pitrilysin family metalloprotease): implicated, IMP PMID:29764912; ISS based on PITRM1 (Hsa) PMID:29764912
- PKC1 (protein kinase C): implicated via orthology, IEA based on PRKCG (Hsa)
- SIL1 (Sil1p): implicated via orthology, IEA based on SIL1 (Hsa)
- SPT15 (TATA-binding protein): implicated via orthology, IEA based on TBP (Hsa)

Further genes annotated to more specific terms (76):
TRM82, TEL1, TAH1, EFT2, TUB1, ATG5, MEC1, TUB2, YFH1, VPS30, CGI121, COQ4, VPS41, MAS2, SNC1, SSA4, YTA12, PUF3, TDP1, SEC4, ATP6, THG1, PAM18, SGF73, MDJ2,
SSA1, CCH1, ACO1, TPP1, TUB3, SUA5, TSA1, DRN1, YMR085W, EFT1, POL30, IST2, AFG3, MDM1, YMR084W, COQ8, SSA3, BUD32, HNT3, MIP1, HDA1, TSA2, DRS2, CEX1, GFA1,
KAE1, ENV9, NTE1, PBP1, ELO3, ELO2, TOP1, SEN1, RFC1, NOP56, PMC1, ATG7, ATM1, NUP84, NUP133, EMC1, PCC1, SSA2, KRS1, BRF1, ALA1, MRE11, MSM1, RET1, DML1,
VPS13

Disease: primary cerebellar degeneration
A heterogenous group of degenerative syndromes marked by progressive cerebellar dysfunction either in isolation or combined with other neurologic manifestations. Sporadic and inherited subtypes occur. Inheritance patterns include autosomal dominant, autosomal recessive, and X-linked.
Identifier: DOID:9277
Synonyms: corticostriatal spinal degeneration; corticostriatal-spinal degenerations; Early Onset Cerebellar Ataxia; Familial Spinocerebellar Degeneration; familial spinocerebellar degenerations; Hereditary Spinocerebellar Degeneration
Parent terms: is a neurodegenerative disease; is a cerebellar disease; is a spinal cord disease; is a Nervous System Heredodegenerative Disorders
Child terms with annotated genes: infantile cerebellar-retinal degeneration (1); autosomal recessive spinocerebellar ataxia 2 (1); Galloway-Mowat syndrome (8); cerebellar atrophy, visual impairment, and psychomotor retardation (1); Friedreich ataxia (1); olivopontocerebellar atrophy (5); Spinocerebellar Ataxias (72)
